fibroblast migration (GO:0010761)
Mus musculus, miEAA, GO Annotations indirect mature

microRNAs (51):
mmu-miR-329-3p mmu-miR-466f mmu-miR-669c-3p mmu-miR-143-5p mmu-miR-377-3p mmu-miR-1199-5p mmu-miR-7b-5p mmu-miR-421-3p mmu-miR-3101-5p mmu-miR-126a-3p mmu-miR-96-5p mmu-miR-466f-3p mmu-miR-669e-3p mmu-miR-150-5p mmu-miR-876-5p mmu-miR-466l-5p mmu-miR-425-5p mmu-miR-342-3p mmu-miR-129-5p mmu-miR-590-5p mmu-miR-362-5p mmu-miR-301b-3p mmu-miR-466q mmu-miR-182-5p mmu-miR-26a-5p
mmu-miR-30e-5p mmu-miR-149-5p mmu-miR-466o-3p mmu-miR-466i-3p mmu-miR-24-3p mmu-miR-410-3p mmu-miR-484 mmu-miR-19b-3p mmu-miR-1902 mmu-miR-31-5p mmu-miR-3071-5p mmu-miR-466m-3p mmu-miR-190a-5p mmu-miR-467f mmu-miR-344e-3p mmu-miR-344d-3p mmu-miR-21a-5p mmu-miR-466k mmu-miR-466d-5p mmu-miR-466i-5p mmu-miR-181a-5p mmu-miR-709 mmu-miR-362-3p mmu-miR-124-3p mmu-miR-215-5p
mmu-miR-223-3p
